Disease: Frontotemporal Lobar Degeneration
Species: Mus musculus
Database: Rat Genome Database disease ontology annotations
Description: Heterogeneous group of neurodegenerative disorders characterized by frontal and temporal lobe atrophy associated with neuronal loss, gliosis, and dementia. Patients exhibit progressive changes in social, behavioral, and/or language function. Multiple subtypes or forms are recognized based on presence or absence of TAU PROTEIN inclusions. FTLD includes three clinical syndromes: FRONTOTEMPORAL DEMENTIA, semantic dementia, and PRIMARY PROGRESSIVE NONFLUENT APHASIA.
Identifier: DOID:9002031
Synonyms: Frontotemporal Lobar Degenerations; FTLD; FTLDs
Parent terms: is a dementia; is a TDP-43 Proteinopathies
Child terms with annotated genes: progressive non-fluent aphasia (1); frontotemporal dementia (52)
Evidence codes: IMP mutant phenotype; ISO sequence orthology

Genes annotated directly (11):
- Bdnf (brain derived neurotrophic factor): ISO PMID:22596272
- C9orf72 (C9orf72, member of C9orf72-SMCR8 complex): ISO from CTD PMID:25442110
- Chmp2b (charged multivesicular body protein 2B): ISO from CTD PMID:17956895; ISO PMID:22366797
- Fus (fused in sarcoma): ISO PMID:21408206; ISO PMID:21847626
- Grn (granulin): ISO PMID:17228326; ISO PMID:17950702; ISO PMID:19158106; 2 more | onset, ISO PMID:18192287
- Hsp90aa1 (heat shock protein 90, alpha (cytosolic), class A member 1): ISO PMID:20886841
- Nefl (neurofilament, light polypeptide): ISO PMID:29368621
- Optn (optineurin): ISO PMID:21360076
- Sigmar1 (sigma non-opioid intracellular receptor 1): ISO from CTD PMID:24885036
- Tardbp (TAR DNA binding protein): IMP PMID:20660618; ISO PMID:17023659; ISO PMID:21667065; 2 more
- Tmem106b (transmembrane protein 106B): ISO from CTD PMID:20154673

Shown not to apply (2):
- Bdnf : no association, ISO PMID:22596272
- Chmp2b : no association, ISO PMID:20412296

Further genes annotated to more specific terms (45):
- Sncb (synuclein, beta)
- Tuba4a (tubulin, alpha 4A)
- Ubqln2 (ubiquilin 2)
- Snca (synuclein, alpha)
- Csf1r (colony stimulating factor 1 receptor)
- Erbb4 (erb-b2 receptor tyrosine kinase 4)
- Hnrnpa1 (heterogeneous nuclear ribonucleoprotein A1)
- Vcp (valosin containing protein)
- Mef2c (myocyte enhancer factor 2C)
- Lrrk2 (leucine-rich repeat kinase 2)
- Glt8d1 (glycosyltransferase 8 domain containing 1)
- Prnp (prion protein)
- Tubb4a (tubulin, beta 4A class IVA)
- Psen1 (presenilin 1)
- Tbk1 (TANK-binding kinase 1)
- Tnf (tumor necrosis factor)
- Atf2 (activating transcription factor 2)
- Cyld (CYLD lysine 63 deubiquitinase)
- Arsa (arylsulfatase A)
- Map2k6 (mitogen-activated protein kinase kinase 6)
- Egf (epidermal growth factor)
- Fos (Fos proto-oncogene, AP-1 transcription factor subunit)
- Sqstm1 (sequestosome 1)
- Prkn (parkin RBR E3 ubiquitin protein ligase)
- Mapt (microtubule-associated protein tau)
- Hnrnpa2b1 (heterogeneous nuclear ribonucleoprotein A2/B1)
- Hnmt (histamine N-methyltransferase)
- Chchd10 (coiled-coil-helix-coiled-coil-helix domain containing 10)
- Ccnf (cyclin F)
- Bace2 (beta-site APP-cleaving enzyme 2)
- Tm2d3 (TM2 domain containing 3)
- Kif5a (kinesin family member 5A)
- Csde1 (cold shock domain containing E1, RNA binding)
- Trem2 (triggering receptor expressed on myeloid cells 2)
- Adam10 (a disintegrin and metallopeptidase domain 10)
- Marchf4 (membrane associated ring-CH-type finger 4)
- Mobp (myelin-associated oligodendrocytic basic protein)
- Jagn1 (jagunal vesicle mediated transporter 1)
- Ttc3 (tetratricopeptide repeat domain 3)
- Tnk1 (tyrosine kinase, non-receptor, 1)
- Chrnb4 (cholinergic receptor, nicotinic, beta polypeptide 4)
- Creb1 (cAMP responsive element binding protein 1)
- Setx (senataxin)
- Slc20a2 (solute carrier family 20, member 2)
- Anxa11 (annexin A11)
